Organism: Homo sapiens
Source: miEAA, miRPathDB GO Biological process mature

microRNAs (2):
- hsa-miR-96-5p
- hsa-miR-3177-3p

microRNA set: adenylate cyclase-inhibiting G protein-coupled receptor signaling pathway
